Organism: Homo sapiens
Source: miEAA, NPInter precursor

microRNAs (1):
hsa-mir-6838

microRNA set: RP11-864J10.4
